Organism: Macaca mulatta
Source: Gene Ontology annotations
Aspect: biological process
Evidence codes: IEA electronic annotation

Genes annotated directly (3):
- DSC1 (desmocollin 1): involved in, IEA
- DSP (desmoplakin): involved in, IEA
- PKP1 (plakophilin 1): involved in, IEA

GO term: desmosome maintenance
The maintenance of a desmosome. A desmosome is a patch-like intercellular junctions found in vertebrate tissues, consisting of parallel zones of two cell membranes, separated by an interspace of 25-35 nm, and having dense fibrillar plaques in the subjacent cytoplasm.
Identifier: GO:0002160
Parent terms: is a desmosome organization; is a cell-cell junction maintenance
